Organism: Homo sapiens
Source: Probes & Drugs

Targets (4):
- MURE: covalent
- MURB: covalent
- CAVIN4 (caveolae associated protein 4): covalent
- MURD: covalent

Compound: PD138899
